Organism: Homo sapiens
Source: miEAA, miRTarBase mature

microRNAs (51):
hsa-miR-106a-5p, hsa-miR-106b-5p, hsa-miR-1233-3p, hsa-miR-1233-5p, hsa-miR-1273h-5p, hsa-miR-129-1-3p, hsa-miR-129-2-3p, hsa-miR-1468-3p, hsa-miR-149-3p, hsa-miR-17-5p, hsa-miR-18b-5p, hsa-miR-196a-3p, hsa-miR-20a-5p, hsa-miR-20b-5p, hsa-miR-30b-3p, hsa-miR-32-5p, hsa-miR-331-3p, hsa-miR-3689a-3p, hsa-miR-3689b-3p, hsa-miR-3689c, hsa-miR-431-5p, hsa-miR-4728-5p, hsa-miR-518a-5p, hsa-miR-519a-3p, hsa-miR-519b-3p,
hsa-miR-519c-3p, hsa-miR-519d-3p, hsa-miR-526b-3p, hsa-miR-527, hsa-miR-548aj-5p, hsa-miR-548aw, hsa-miR-548az-5p, hsa-miR-548f-5p, hsa-miR-548g-5p, hsa-miR-548t-5p, hsa-miR-548x-5p, hsa-miR-552-3p, hsa-miR-615-3p, hsa-miR-6778-5p, hsa-miR-6779-5p, hsa-miR-6780a-5p, hsa-miR-6785-5p, hsa-miR-6799-5p, hsa-miR-6880-5p, hsa-miR-6883-5p, hsa-miR-7106-5p, hsa-miR-765, hsa-miR-7847-3p, hsa-miR-92a-3p, hsa-miR-92b-3p,
hsa-miR-93-5p

microRNA set: PITPNA
